GO term: tRNA wobble uridine modification
Species: Canis lupus familiaris
Database: Gene Ontology annotations
Description: The process in which a uridine at position 34 of a tRNA is post-transcriptionally modified. The wobble nucleoside of the tRNA sequence  (position 34) corresponds to the first position of the anticodon.
Identifier: GO:0002098
Parent terms: is a tRNA wobble base modification
Child terms with annotated genes: tRNA wobble position uridine thiolation (6); tRNA wobble base 5-methoxycarbonylmethyl-2-thiouridinylation (2); mitochondrial tRNA wobble uridine modification (2)
Aspect: biological process
Evidence codes: IBA biological aspect of ancestor; IEA electronic annotation

Genes annotated directly (3):
- GTPBP3 (GTP binding protein 3, mitochondrial): involved in, IBA; IEA
- ALKBH8 (alkB homolog 8, tRNA methyltransferase): involved in, IBA; IEA
- TRMT9B (tRNA methyltransferase 9B (putative)): involved in, IBA; IEA

Genes annotated directly: involved in, IEA (12):
- ELP4 (elongator acetyltransferase complex subunit 4)
- MTO1 (mitochondrial tRNA translation optimization 1)
- URM1 (ubiquitin related modifier 1)
- ELP1 (elongator acetyltransferase complex subunit 1)
- ELP6 (elongator acetyltransferase complex subunit 6)
- CTU1 (cytosolic thiouridylase subunit 1)
- MOCS3 (molybdenum cofactor synthesis 3)
- ELP3 (elongator acetyltransferase complex subunit 3)
- ELP2 (elongator acetyltransferase complex subunit 2)
- CTU2 (cytosolic thiouridylase subunit 2)
- ELP5 (elongator acetyltransferase complex subunit 5)
- TRMT112 (tRNA methyltransferase activator subunit 11-2)

Further genes annotated to more specific terms (3):
- A0A8I3MW03
- MPST (mercaptopyruvate sulfurtransferase)
- TRMU (tRNA mitochondrial 2-thiouridylase)
